# muscle cell of abdominal 7 ventral oblique muscle 2

Organism: Drosophila melanogaster
Source: FlyBase phenotype annotations (phenotypic class, or the anatomical structure affected)

Any muscle cell (FBbt:00005074) that is part of some abdominal 7 ventral oblique muscle 2 (FBbt:00058731).

Genes whose perturbation gives this phenotype (2):
- insc (inscuteable): insc<3> PMID:7615665
- rho (rhomboid): rho<5> PMID:8426233

Identifier: FBbt:00000928
Synonyms: A7 VO2 cell
Parent terms: is a muscle cell of A1-7 ventral oblique muscle 2; is a abdominal 7 ventral oblique muscle cell; part of abdominal 7 ventral oblique muscle 2
